Set: UBP10
Species: Saccharomyces cerevisiae
Database: YeastEnrichr library PPI Hubs BioGRID 2018
Set type: interaction partners of the named gene

Genes (150):
- ACS2 (acetate--CoA ligase ACS2)
- ADE3 (trifunctional formate-tetrahydrofolate ligase/methenyltetrahydrofolate cyclohydrolase/methylenetetrahydrofolate dehydrogenase ADE3)
- ASN2 (asparagine synthase (glutamine-hydrolyzing) 2)
- ATG1 (serine/threonine protein kinase ATG1)
- BCK1 (mitogen-activated protein kinase kinase kinase BCK1)
- BFR2 (rRNA-processing protein BFR2)
- BMH2 (14-3-3 family protein BMH2)
- BRX1 (ribosome biogenesis protein BRX1)
- CAM1 (translation elongation factor EF1B gamma)
- CBF5 (pseudouridine synthase CBF5)
- CCR4 (CCR4-NOT core exoribonuclease subunit CCR4)
- CDC28 (cyclin-dependent serine/threonine-protein kinase CDC28)
- CDC48 (AAA family ATPase CDC48)
- CIC1 (Cic1p)
- CKA2 (casein kinase 2 catalytic subunit CKA2)
- CMK1 (calmodulin-dependent protein kinase CMK1)
- DBP2 (DEAD-box ATP-dependent RNA helicase DBP2)
- DBP9 (ATP-dependent DNA/RNA helicase)
- DHH1 (DExD/H-box ATP-dependent RNA helicase DHH1)
- DHR2 (RNA helicase)
- DIP2 (snoRNA-binding rRNA-processing protein DIP2)
- DPH5 (diphthine synthase)
- DRS1 (putative ATP-dependent RNA helicase)
- ESS1 (peptidylprolyl isomerase ESS1)
- ETT1 (Ett1p)
- FMP48 (protein kinase FMP48)
- FPR3 (peptidylprolyl isomerase FPR3)
- FPR4 (peptidylprolyl isomerase FPR4)
- FUS3 (mitogen-activated serine/threonine-protein kinase FUS3)
- GAR1 (H/ACA snoRNP pseudouridylase subunit GAR1)
- GCD11 (translation initiation factor eIF2 subunit gamma)
- GCN1 (Gcn1p)
- GCN20 (putative AAA family ATPase GCN20)
- GEA1 (Arf family guanine nucleotide exchange factor GEA1)
- GLY1 (threonine aldolase GLY1)
- GND1 (phosphogluconate dehydrogenase (decarboxylating) GND1)
- HAS1 (ATP-dependent RNA helicase HAS1)
- HCA4 (RNA-dependent ATPase HCA4)
- HEK2 (Hek2p)
- HRP1 (Hrp1p)
- HSC82 (Hsp90 family chaperone HSC82)
- HSP82 (Hsp90 family chaperone HSP82)
- HTB1 (histone H2B)
- HTB2 (histone H2B)
- IMD4 (IMP dehydrogenase IMD4)
- IME2 (protein kinase IME2)
- ISW1 (chromatin-remodeling ATPase ISW1)
- KIN2 (serine/threonine protein kinase KIN2)
- KRE33 (ribosome biosynthesis protein KRE33)
- KSP1 (putative serine/threonine protein kinase KSP1)
- KSS1 (mitogen-activated serine/threonine-protein kinase KSS1)
- LOC1 (Loc1p)
- LOC576779
- LYS20 (homocitrate synthase LYS20)
- MAK11 (Mak11p)
- MAK21 (RNA-binding ribosome biosynthesis protein MAK21)
- MIR1 (Mir1p)
- MKT1 (Mkt1p)
- MPS1 (serine/threonine/tyrosine protein kinase MPS1)
- MRD1 (RNA-binding ribosome biosynthesis protein MRD1)
- MRPS5 (mitochondrial 37S ribosomal protein uS5m MRPS5)
- NAN1 (Nan1p)
- NCL1 (tRNA (cytosine-C5-)-methyltransferase)
- NOC2 (mRNA-binding ribosome synthesis protein NOC2)
- NOG1 (putative GTPase NOG1)
- NOP1 (rRNA methyltransferase NOP1)
- NOP12 (rRNA-processing protein NOP12)
- NOP19 (Nop19p)
- NOP4 (mRNA-binding ribosome biosynthesis protein NOP4)
- NOP56 (snoRNP complex protein NOP56)
- NOP58 (RNA-processing protein NOP58)
- NOP6 (Nop6p)
- NOP7 (mRNA-binding ribosome synthesis protein NOP7)
- NPL3 (mRNA-binding protein NPL3)
- NSR1 (Nsr1p)
- NUG1 (RNA-binding GTPase NUG1)
- PDS1 (securin)
- PHO85 (cyclin-dependent serine/threonine-protein kinase PHO85)
- PKP2 (protein kinase PKP2)
- POL30 (proliferating cell nuclear antigen)
- POL5 (DNA-directed DNA polymerase)
- PRB1 (proteinase B)
- PRK1 (serine/threonine protein kinase PRK1)
- PRP40 (snoRNA-splicing protein PRP40)
- PRP43 (DEAH-box ATP-dependent RNA helicase PRP43)
- PTK2 (protein kinase PTK2)
- PUF3 (mRNA-binding protein PUF3)
- PWP1 (rRNA-processing protein PWP1)
- PWP2 (snoRNA-binding rRNA-processing protein PWP2)
- PYC2 (pyruvate carboxylase 2)
- RAD53 (serine/threonine/tyrosine protein kinase RAD53)
- RCK1 (putative serine/threonine protein kinase RCK1)
- REA1 (AAA family ATPase midasin)
- RLP7 (Rlp7p)
- RNR2 (ribonucleotide-diphosphate reductase subunit RNR2)
- RNR4 (ribonucleotide-diphosphate reductase subunit RNR4)
- RPA190 (DNA-directed RNA polymerase I core subunit RPA190)
- RPA49 (DNA-directed RNA polymerase I subunit RPA49)
- RPL13B (60S ribosomal protein eL13 RPL13B)
- RPL18A (60S ribosomal protein eL18 RPL18A)
- RPL31A (60S ribosomal protein eL31 RPL31A)
- RPL6A (60S ribosomal protein eL6 RPL6A)
- RPL7A (60S ribosomal protein uL30 RPL7A)
- RPO21 (DNA-directed RNA polymerase II core subunit RPO21)
- RPS1A (40S ribosomal protein eS1 RPS1A)
- RRP5 (Rrp5p)
- RRP7 (Rrp7p)
- RRP9 (ribosomal RNA-processing protein RRP9)
- RSA4 (Rsa4p)
- SBA1 (Hsp90 cochaperone SBA1)
- SBP1 (Sbp1p)
- SEC13 (GTPase-activating protein SEC13)
- SEC4 (Rab family GTPase SEC4)
- SEC53 (phosphomannomutase SEC53)
- SET2 (histone methyltransferase SET2)
- SIR4 (chromatin-silencing protein SIR4)
- SIS1 (type II HSP40 co-chaperone SIS1)
- SKM1 (putative serine/threonine protein kinase SKM1)
- SKY1 (serine/threonine protein kinase SKY1)
- SNF1 (AMP-activated serine/threonine-protein kinase catalytic subunit SNF1)
- SNU114 (U5 snRNP GTPase SNU114)
- SOF1 (rRNA-processing protein SOF1)
- SPS1 (putative serine/threonine protein kinase SPS1)
- SPT16 (chromatin-remodeling protein SPT16)
- SRS2 (DNA helicase SRS2)
- SSN3 (cyclin-dependent serine/threonine protein kinase SSN3)
- STM1 (Stm1p)
- SUB2 (ATP-dependent RNA helicase SUB2)
- SUP45 (translation termination factor eRF1)
- SWE1 (tyrosine protein kinase SWE1)
- SWP82 (Swp82p)
- TKL1 (transketolase TKL1)
- TOS3 (serine/threonine protein kinase TOS3)
- TPK1 (cAMP-dependent protein kinase catalytic subunit TPK1)
- UBP10 (ubiquitin-specific protease UBP10)
- URA2 (bifunctional carbamoylphosphate synthetase/aspartate transcarbamylase)
- URA5 (orotate phosphoribosyltransferase URA5)
- URA7 (CTP synthase URA7)
- UTP10 (snoRNA-binding rRNA-processing protein UTP10)
- UTP13 (U3 snoRNA-associated protein UTP13)
- UTP22 (rRNA-processing protein UTP22)
- UTP4 (small subunit rRNA maturation protein UTP4)
- UTP7 (Utp7p)
- VMA13 (H(+)-transporting V1 sector ATPase subunit H)
- WWM1 (Wwm1p)
- YCK1 (serine/threonine protein kinase YCK1)
- YCK2 (serine/threonine protein kinase YCK2)
- YMR099C (glucose-6-phosphate 1-epimerase)
- YPL150W (non-specific serine/threonine protein kinase)
- YRA1 (RNA-binding protein YRA1)
